GO term: nuclear-transcribed mRNA catabolic process, deadenylation-dependent decay
Species: Macaca mulatta
Database: Gene Ontology annotations
Description: A major pathway of degradation of nuclear-transcribed mRNAs that proceeds through a series of ordered steps that includes poly(A) tail shortening and that can regulate mRNA stability.
Identifier: GO:0000288
Synonyms: deadenylation-dependent mRNA decay; mRNA breakdown, deadenylation-dependent decay; mRNA catabolic process, deadenylation-dependent; mRNA catabolic process, deadenylylation-dependent; mRNA catabolism, deadenylation-dependent; mRNA catabolism, deadenylylation-dependent
Parent terms: is a nuclear-transcribed mRNA catabolic process; is a mRNA destabilization
Child terms with annotated genes: nuclear-transcribed mRNA poly(A) tail shortening (15); deadenylation-dependent decapping of nuclear-transcribed mRNA (6)
Aspect: biological process
Evidence codes: IBA biological aspect of ancestor; IEA electronic annotation

Genes annotated directly (2):
- RC3H1 (ring finger and CCCH-type domains 1): involved in, IBA; IEA
- RC3H2 (ring finger and CCCH-type domains 2): involved in, IBA; IEA

Genes annotated directly: involved in, IEA (4):
- PAN2 (poly(A) specific ribonuclease subunit PAN2)
- PAN3 (poly(A) specific ribonuclease subunit PAN3)
- PDE12 (phosphodiesterase 12)
- ZFP36 (ZFP36 ring finger protein)

Genes annotated directly: involved in, IBA (4):
CNOT8, CNOT1, PABPN1L, CNOT7

Further genes annotated to more specific terms (17):
- CNOT6 (CCR4-NOT transcription complex subunit 6)
- DCP2 (decapping mRNA 2)
- DCPS (decapping enzyme, scavenger)
- ZFP36L2 (ZFP36 ring finger protein like 2)
- PNLDC1 (PARN like ribonuclease domain containing exonuclease 1)
- SAMD4A (sterile alpha motif domain containing 4A)
- PATL1 (PAT1 homolog 1, processing body mRNA decay factor)
- NOCT (nocturnin)
- SAMD4B (sterile alpha motif domain containing 4B)
- ZFP36L1 (ZFP36 ring finger protein like 1)
- CNOT2 (CCR4-NOT transcription complex subunit 2)
- PATL2 (PAT1 homolog 2)
- PARN (poly(A)-specific ribonuclease)
- CNOT3 (CCR4-NOT transcription complex subunit 3)
- DCP1A (decapping mRNA 1A)
- CNOT4 (CCR4-NOT transcription complex subunit 4)
- DCP1B (decapping mRNA 1B)
